TG(20:0/22:5(4Z,7Z,10Z,13Z,16Z)/22:4(7Z,10Z,13Z,16Z))
Homo sapiens, Harmonizome dataset HMDB Metabolites of Enzymes

Link: http://www.hmdb.ca/metabolites/HMDB46066
Set type: metabolite
Association: protein-metabolite associations by manual literature curation
Measurement: association by literature curation

Genes (34):
- LIPF (lipase F, gastric type)
- CEL (carboxyl ester lipase)
- APOE (apolipoprotein E)
- CPT1A (carnitine palmitoyltransferase 1A)
- LIPA (lipase A, lysosomal acid type)
- MOGAT3 (monoacylglycerol O-acyltransferase 3)
- CD36 (CD36 molecule (CD36 blood group))
- MOGAT2 (monoacylglycerol O-acyltransferase 2)
- MTTP (microsomal triglyceride transfer protein)
- PNPLA3 (patatin like domain 3, 1-acylglycerol-3-phosphate O-acyltransferase)
- MOGAT1 (monoacylglycerol O-acyltransferase 1)
- P4HB (prolyl 4-hydroxylase subunit beta)
- APOC3 (apolipoprotein C3)
- SLC27A1 (solute carrier family 27 member 1)
- LIPG (lipase G, endothelial type)
- PNLIPRP1 (pancreatic lipase related protein 1)
- DGAT2 (diacylglycerol O-acyltransferase 2)
- PLB1 (phospholipase B1)
- MGLL (monoglyceride lipase)
- LPL (lipoprotein lipase)
- CES1 (carboxylesterase 1)
- DGAT1 (diacylglycerol O-acyltransferase 1)
- CETP (cholesteryl ester transfer protein)
- APOA1 (apolipoprotein A1)
- CPT1B (carnitine palmitoyltransferase 1B)
- PNLIP (pancreatic lipase)
- APOA5 (apolipoprotein A5)
- PNPLA4 (patatin like domain 4, phospholipase and triacylglycerol lipase)
- LIPC (lipase C, hepatic type)
- APOB (apolipoprotein B)
- PNLIPRP2 (pancreatic lipase related protein 2 (gene/pseudogene))
- LIPE (lipase E, hormone sensitive type)
- CPT2 (carnitine palmitoyltransferase 2)
- APOA4 (apolipoprotein A4)
